# Highly expressed in CD4 lymphocyte

Organism: Mus musculus
Source: miEAA, Cellular miRNAome Highly expressed mature

microRNAs (13):
mmu-let-7f-5p, mmu-miR-155-5p, mmu-miR-16-5p, mmu-miR-150-5p, mmu-miR-142a-5p, mmu-miR-181a-5p, mmu-miR-92a-3p, mmu-let-7g-5p, mmu-miR-146b-5p, mmu-miR-101b-3p, mmu-miR-26a-5p, mmu-let-7c-5p, mmu-miR-21a-5p
